Relations of Homo sapiens GPR179 in curated interaction databases, through Pathway Commons

GPR179 interacts with BRCA2 (BioGRID) [PMID 27433848]; CTBP1 (IntAct) [PMID 31041561]; EGFLAM (IntAct) [PMID 30282023]; FOXO1 (BioGRID) [PMID 36964488]; GPC1 (IntAct) [PMID 30282023]; GPC5 (IntAct) [PMID 30282023]; H2BC18 (IntAct/BioGRID) [PMID 30021884]; SDC4 (IntAct) [PMID 30282023].